microRNA set: Scyl3
Species: Mus musculus
Database: miEAA, NPInter mature

microRNAs (11):
- mmu-miR-335-3p
- mmu-miR-1892
- mmu-miR-127-3p
- mmu-miR-302b-3p
- mmu-miR-691
- mmu-miR-302a-3p
- mmu-miR-145a-3p
- mmu-miR-98-5p
- mmu-miR-202-3p
- mmu-miR-1961
- mmu-miR-767
